Organism: Mus musculus
Source: miEAA, miRTarBase mature

microRNAs (24):
mmu-miR-105, mmu-miR-362-3p, mmu-miR-295-3p, mmu-miR-150-5p, mmu-miR-291a-3p, mmu-miR-5125, mmu-miR-3470a, mmu-miR-3064-5p, mmu-miR-329-3p, mmu-miR-3110-5p, mmu-miR-466i-3p, mmu-miR-466f-3p, mmu-miR-302d-3p, mmu-miR-3087-3p, mmu-miR-302b-3p, mmu-miR-878-5p, mmu-miR-5127, mmu-miR-3085-3p, mmu-miR-129-2-3p, mmu-miR-290a-5p, mmu-miR-302a-3p, mmu-miR-292a-5p, mmu-miR-294-3p, mmu-miR-129-1-3p

microRNA set: Npy1r
